# EEF1A1 (eukaryotic translation elongation factor 1 alpha 1)

Organism: Homo sapiens
Source: RegNetwork

Targets (88):
ABTB2, ACTB, ARIH2, AXIN1, BRMS1, BTBD2, CCL18, CKS2, COX17, CRADD, CRCT1, CSRP2, DARS1, DLEU1, DYNLL1, EEF1A1, EIF3F, EXOSC4, FAS, GADD45G, HSPE1, ITSN1, KIF1B, LAMA4, LAMTOR1,
LAMTOR5, LSM3, MAD2L1BP, MAGED2, MLLT3, MNAT1, MRPL42, MYOC, NEU1, ORMDL3, PABPC4, PAEP, PAFAH1B3, PAPSS1, PCDHA4, PFN2, PHYHIP, PLAUR, PLCG1, POLE2, POLR2C, PQBP1, PRKCD, PSG9, PSMD11,
PTPN4, PTPRCAP, RAB27A, RFC5, RGS12, RNF10, RPA2, RPLP1, RSRC1, SARS2, SDHAF2, SERPINB9, SFN, SHBG, SMAD2, SMAD4, SSR1, STMN2, SULT1E1, TAF9, TGIF1, TMPRSS3, TP53BP2, TPT1, TRDMT1,
TSPY1, TSPYL2, TTR, UBQLN4, WARS1, XPO5, XRN2, YJU2B, YWHAG, ZBTB16, ZCCHC10, ZNF24, ZPR1
